Organism: Homo sapiens
Source: miEAA, GO Annotations indirect mature

microRNAs (20):
- hsa-miR-374a-5p
- hsa-miR-4469
- hsa-miR-3184-3p
- hsa-miR-192-5p
- hsa-miR-211-5p
- hsa-miR-191-5p
- hsa-let-7b-5p
- hsa-miR-6867-3p
- hsa-miR-204-5p
- hsa-miR-6832-3p
- hsa-miR-154-5p
- hsa-miR-93-3p
- hsa-miR-142-3p
- hsa-miR-205-5p
- hsa-miR-155-5p
- hsa-miR-7113-3p
- hsa-miR-335-5p
- hsa-miR-4685-3p
- hsa-miR-34a-5p
- hsa-miR-4287

microRNA set: phytanate-CoA ligase activity (GO:0050197)
